Organism: Drosophila melanogaster
Source: Alliance of Genome Resources disease annotations
Evidence codes: IEA electronic annotation

Associated genes (1):
- Cln3 (Cln3): implicated via orthology, IEA based on CLN3 (Hsa)

Disease: retinitis pigmentosa 101
A retinitis pigmentosa charaterized by macular edema, mild intraretinal pigment migration, and eventual widespread retinal atrophy that has material basis in compound heterozygous or homozygous mutation in the CLN3 gene on chromosome 16p12.
Identifier: DOID:0061299
Synonyms: RP101
Parent terms: is a autosomal recessive disease; is a retinitis pigmentosa
